Disease: Solitary fibrous tumor
Species: Homo sapiens
Database: DisGeNET, all sources
UMLS: C1266119
Class: Neoplastic Process

Score 0.3 or more (2):
NAB2, STAT6

Score 0.1 to 0.3 (1):
CD34

Score below 0.1, mostly text-mined (55):
UBE2D1, IGF2, LOC110806263, BCL2, TP53, CDKN2A, PAX8, NCOA2, MIB1, H3P10, ACTB, AKT1, APAF1, CCND1, BCL6, CD38, ATF2, CRK, MAPK14, CSF1, CTNNB1, EGR1, ETV4, EWSR1, FGFR1,
FOXO1, GRIA2, KIT, MET, CD99, MKI67, NF1, NTRK3, PDGFRA, MAPK1, MAPK3, PTEN, RELA, ROS1, S100A1, S100B, SMARCA1, TERT, VIM, AIMP2, GRAP2, AHSA1, CIC, SATB2, DSTYK,
RNF19A, POLDIP2, PCSK4, BCOR, AHRR
